# Pdcd4

Organism: Rattus norvegicus
Source: miEAA, miRTarBase mature

microRNAs (2):
rno-miR-21-5p, rno-miR-499-5p
